ZNF260 (zinc finger protein 260)
Homo sapiens, ChEA3, GTEx co-expression library

Content: the 300 genes whose expression follows the factor's most closely across GTEx samples

Co-expressed genes (300):
ZNF286A, RIMOC1, ZNF146, ZNF621, ZFP82, ZNF470, NUCKS1, ZFP14, LRRC58, TSLIG2, KLHL9, ZNHIT6, ZNF283, ZNF626, FRS2, BBS10, ZNF568, PHF6, DCAF17, ZNF566, ZZZ3, PHAX, DFFA, ZNF225, NKAPD1,
ZNF221, CFAP418, ZNF112, NCBP2, GPALPP1, DPY19L4, ZMAT3, ANKIB1, ATG4C, ZFP37, ZNF790, MBLAC2, ZNF24, NEMF, GNPDA2, ZFP30, TMEM106B, NF1, PUS7L, TSLIG3B, ZBTB41, ARHGAP5, GOPC, ZNF404, BDNF-AS,
ZNF501, KIDINS220, ZNF644, MAP3K7, ARMC1, PCNP, NUDT21, STAM-DT, ZNF721, ZNF585B, RPE, TCEA1, ICE2, UGDH-AS1, FAM218A, ZSCAN23, RAB30, POLR3G, ZFR, ZNF227, SET, THAP10, POGK, FKTN, MSANTD4,
ZNF268, GMFB, SMARCAD1, RNF170, ZNF285, SMIM15, BAZ1B, CTDP1, TOGARAM1, ZNF605, TMEM68, TCF12, TRAM1L1, MOSMO, MRFAP1L1, ATG12, VMA21, SKA2, ZNF680, ZNF708, ZNF37A, ZNF785, ZBTB12, UBE2E1, GTPBP10,
BIVM, SLC35A5, C5orf24, ZNF253, ATP2C1, UFM1, TRIM44, TMEM126B, API5, AKAP11, PLRG1, FAM133B, COMMD2, MINDY2, ANGEL2, CFL1P1, CENPQ, SIKE1, ESF1, GTF2H3, TLCD5, ZNF286B, PSPH, TBC1D5, C9orf85,
DHFR2, TYW3, SEPTIN7, STK40, ZHX1, ZNF790-AS1, CAMSAP2, NUDCD2, ZFP90, DUS4L, ZNF883, SLC44A1, SRP9, PRTFDC1, USP51, ASF1A, ZNF527, ANKRD13C, INTS2, GPS2, GPR180, FBXW11, PAFAH1B2, RPL7L1, OTUD6B,
CPOX, ZNF234, KBTBD3, ZNF772, RBAK, FMNL2, UTP14C, CEP170, RAB3GAP2, ZNF420, ELL, ZNF28, IFIT5, NAV3, TCEAL8, PEX12, LRRC40, ENOPH1, PCNX4, NOC4L, MRPS31P5, LMCD1-AS1, FAM149B1, CEP290, PPAT,
RABL3, HNRNPA1L2, DLG1, NOSIP, LCA5, ZNF585A, SEC62, ZNF461, CHIC1, DARS1, ANP32E, RUFY2, SEPTIN8, XPOT, SLC12A2-DT, TFCP2, MTERF1, INIP, DTD2, CXCL16, ZNF625, YAE1, ZNF84, ACTR6, MRPS14,
PRELID3A, ZNF214, ZNF510, MIGA1, ZNF718, FIGNL1, PRRG1, MATR3, ARL14EP, ZFYVE16, ZNF354C, ZNF271P, NSD3, HDHD2, CAND1, ZNF615, RWDD3, AGK, HMSD, ZNF614, ZNF561-AS1, ZNF594, CHMP5, ZC2HC1A, ZNF138,
MRPL50, ARL10, ZNF547, SPIN3, ZNF582, ZNF529, IGIP, METTL15, TRAF3IP2-AS1, ZNF528, SLC35B4, ANKRD17, ZFP62, CSNK1G3, CCDC9, ZNF542P, PLEKHA8, TSEN15, CACNA2D4, TAOK1, LINC00630, WDR75, BMI1, ARB2A, ZNF528-AS1,
RFTN2, WDR89, PSAT1, VPS41, PGBD1, FMR1, ZNF302, FAM120C, ATRX, ZMYM4, ZNF628, SGPP1, ZNF738, LANCL1, PRMT6, PCDHGA11, RO60, TMEM184C, ATPSCKMT, PSMD10, PDS5A, PTPN11, MAP4K5, ZSCAN26, FNTA,
ZMYND11, CEP97, ZNF674, SKP2, NIPA1, ZNF583, TBCK, ZFP1, SEPTIN2, TRIM2, RAB1B, PURB, ZNF681, PCDHGB2, DNAJB14, TRUB1, ZNF32-AS1, AASDH, CDC50A, UPF3B, LINC00601, KIF26B, ZNF197, LPAR1, ANLN
